Disease: Familial cold urticaria
Species: Homo sapiens
Database: Orphanet rare diseases and associated genes
Description: Familial cold urticaria (FCAS) is the mildest form of cryopyrin-associated periodic syndrome (CAPS) and is characterized by recurrent episodes of urticaria-like skin rash triggered by exposure to cold associated with low-grade fever, general malaise, eye redness and arthralgia/myalgia.
Identifier: ORPHA:47045
Parent terms: is a NLRP3-associated autoinflammatory disease

Associated genes (1):
- NLRP3 (NLR family pyrin domain containing 3): disease-causing germline mutation(s) (gain of function), PMID:11687797
